Organism: Homo sapiens
Source: DGIdb

Targets (7):
- ADRA2A (adrenoceptor alpha 2A): inhibitor; DTC, GuideToPharmacology
- ADRA2B (adrenoceptor alpha 2B): inhibitor; GuideToPharmacology
- ADRA2C (adrenoceptor alpha 2C): inhibitor; GuideToPharmacology
- HTR1B (5-hydroxytryptamine receptor 1B): inhibitor; GuideToPharmacology
- HTR1D (5-hydroxytryptamine receptor 1D): inhibitor; GuideToPharmacology
- HTR1E (5-hydroxytryptamine receptor 1E): inhibitor; GuideToPharmacology
- HTR2B (5-hydroxytryptamine receptor 2B): inhibitor; GuideToPharmacology

Compound: RAUWOLSCINE
